Organism: Drosophila melanogaster
Source: FlyBase phenotype annotations (phenotypic class, or the anatomical structure affected)

Genes whose perturbation gives this phenotype (10):
- Pka-C1 (Protein kinase, cAMP-dependent, catalytic subunit 1): Pka-C1<B3> PMID:9006081
- Dll (Distal-less): Dll<17> (female, somatic clone) PMID:10446270
- smo (smoothened): smo<3> (somatic clone) PMID:10446270
- ptc (patched): ptc<6D> PMID:27747421
- bi (bifid): bi<omb-282> PMID:10446270
- trx (trithorax): trx<Z16> PMID:10224264; trx<E3> PMID:10224264
- cos (costa): cos<V1> PMID:27747421; cos<V5> PMID:27747421
- her (hermaphrodite): her<1> PMID:9636079
- dsx (doublesex): dsx<1> PMID:9636079
- Abd-B (Abdominal B): Abd-B<iab9-x23-1> (somatic clone) PMID:16319117

Phenotype: epiproct
The plate dorsally surrounding the anus in females (McQueen et al., 2022). It has an average of 18 sensilla of which two are large (McQueen et al., 2022). It arises from the segment 10 (anal) primordium in the female genital disc (McQueen et al., 2022).
Identifier: FBbt:00004833
Synonyms: female abdominal tergite 10; female dorsal anal plate; female supraanal plate; upper anal plate
Parent terms: is a abdominal tergite; is a female-specific anatomical entity; part of female analia
